Set: CHILD syndrome
Species: Homo sapiens
Database: Enrichr library Rare Diseases AutoRIF Gene Lists
Set type: genes associated with a disease
Resource: https://amp.pharm.mssm.edu/geneshot/

Genes (48):
ACR, AFP, APP, ASL, BAD, BOK, CARS1, CAST, CCS, CD68, CETN2, CFP, COCH, CYP3A4, CYP3A5, DCD, DHCR7, EBP, EGF, ERG, FH, GFAP, HSD17B7, IHH, INSIG1,
ITCH, KY, LDLR, LPL, MARCO, NSDHL, NUCLEOLIN, PIP, POLE, POLL, POR, PRKN, PTCH1, PTS, RHO, SC5D, SHH, SRC, SRI, STARD4, TF, TOR1A, TTPA
